Organism: Homo sapiens
Source: miEAA, miRTarBase mature

microRNAs (1):
- hsa-miR-335-5p

microRNA set: CRYBG2
